Organism: Escherichia coli K-12
Source: Gene Ontology annotations
Aspect: molecular function
Evidence codes: IDA direct assay; IEA electronic annotation; IMP mutant phenotype

Genes annotated directly (2):
- araE (arabinose:H(+) symporter): enables, IDA PMID:6282256; IMP PMID:6282256
- fucP (L-fucose:H(+) symporter): enables, IEA

GO term: fucose transmembrane transporter activity
Enables the transfer of fucose from one side of a membrane to the other. Fucose is 6-deoxygalactose and has two enantiomers, D-fucose and L-fucose.
Identifier: GO:0015150
Parent terms: is a hexose transmembrane transporter activity
Child terms with annotated genes: fucose:proton symporter activity (1)
